EMG: decremental response of compound muscle action potential to repetitive nerve stimulation
Homo sapiens, Human Phenotype Ontology gene annotations

A compound muscle action potential (CMAP) is a type of electromyography (EMG). CMAP refers to a group of almost simultaneous action potentials from several muscle fibers in the same area evoked by stimulation of the supplying motor nerve and are recorded as one multipeaked summated action potential. This abnormality refers to a greater than normal decrease in the amplitude during the course of the investigation.

Identifier: HP:0003403
Synonyms: EMG: decremental response of CMAP to repetitive nerve stimulation
Parent terms: is a EMG: impaired neuromuscular transmission

Genes with this phenotype in their diseases (28):
- AGRN (agrin): congenital myasthenic syndrome 8 (OMIM:615120, 2/2)
- ALG14 (ALG14 UDP-N-acetylglucosaminyltransferase subunit): myopathy, epilepsy, and progressive cerebral atrophy (OMIM:619036, 1/5); congenital myasthenic syndrome 15 (OMIM:616227, 5/5); Congenital myasthenic syndrome with glycosylation defect (ORPHA:353327, frequent)
- ALG2 (ALG2 alpha-1,3/1,6-mannosyltransferase): congenital myasthenic syndrome 14 (OMIM:616228, 3/3); Congenital myasthenic syndrome with glycosylation defect (ORPHA:353327, frequent)
- BIN1 (bridging integrator 1): Autosomal recessive centronuclear myopathy (ORPHA:169186, occasional)
- CHAT (choline O-acetyltransferase): congenital myasthenic syndrome 6 (OMIM:254210)
- CHRNA1 (cholinergic receptor nicotinic alpha 1 subunit): myasthenic syndrome, congenital, 1B, fast-channel (OMIM:608930, 2/2)
- CHRNB1 (cholinergic receptor nicotinic beta 1 subunit): congenital myasthenic syndrome 2C (OMIM:616314, 1/1); congenital myasthenic syndrome 2A (OMIM:616313, 1/1)
- CHRND (cholinergic receptor nicotinic delta subunit): congenital myasthenic syndrome 3A (OMIM:616321, 1/1)
- CHRNE (cholinergic receptor nicotinic epsilon subunit): congenital myasthenic syndrome 4C (OMIM:608931, 1/1); congenital myasthenic syndrome 4A (OMIM:605809, 1/1); congenital myasthenic syndrome 4B (OMIM:616324, 4/4)
- COL13A1 (collagen type XIII alpha 1 chain): congenital myasthenic syndrome 19 (OMIM:616720, 2/2); Synaptic congenital myasthenic syndrome (ORPHA:98915, very frequent)
- COLQ (collagen like tail subunit of asymmetric acetylcholinesterase): Synaptic congenital myasthenic syndrome (ORPHA:98915, very frequent); congenital myasthenic syndrome 5 (OMIM:603034, 6/6)
- DPAGT1 (dolichyl-phosphate N-acetylglucosaminephosphotransferase 1): congenital myasthenic syndrome 13 (OMIM:614750); Congenital myasthenic syndrome with glycosylation defect (ORPHA:353327, frequent)
- GFPT1 (glutamine--fructose-6-phosphate transaminase 1): congenital myasthenic syndrome 4C (OMIM:608931, 1/1); congenital myasthenic syndrome 12 (OMIM:610542, 2/2); Congenital myasthenic syndrome with glycosylation defect (ORPHA:353327, frequent)
- GMPPB (GDP-mannose pyrophosphorylase B): GMPPB-related limb-girdle muscular dystrophy R19 (ORPHA:363623, occasional); Congenital myasthenic syndrome with glycosylation defect (ORPHA:353327, frequent)
- LAMB2 (laminin subunit beta 2): Synaptic congenital myasthenic syndrome (ORPHA:98915, very frequent)
- LRP4 (LDL receptor related protein 4): congenital myasthenic syndrome 17 (OMIM:616304, 1/1)
- MUSK (muscle associated receptor tyrosine kinase): congenital myasthenic syndrome 4C (OMIM:608931, 1/1); congenital myasthenic syndrome 9 (OMIM:616325, 2/3)
- MYL1 (myosin light chain 1): congenital myopathy with reduced type 2 muscle fibers (OMIM:618414, 1/2)
- NOTCH2NLC (notch 2 N-terminal like C): neuronal intranuclear inclusion disease (OMIM:603472, 11/42)
- RAPSN (receptor associated protein of the synapse): congenital myasthenic syndrome 11 (OMIM:616326, 3/3)
- RYR1 (ryanodine receptor 1): Autosomal recessive centronuclear myopathy (ORPHA:169186, occasional)
- SCN4A (sodium voltage-gated channel alpha subunit 4): congenital myasthenic syndrome 16 (OMIM:614198, 1/1)
- SPEG (striated muscle enriched protein kinase): Autosomal recessive centronuclear myopathy (ORPHA:169186, occasional)
- SYT2 (synaptotagmin 2): myasthenic syndrome, congenital, 7B, presynaptic, autosomal recessive (OMIM:619461, 4/7)
- TEFM (transcription elongation factor, mitochondrial): combined oxidative phosphorylation deficiency 58 (OMIM:620451, 1/1)
- TTN (titin): Autosomal recessive centronuclear myopathy (ORPHA:169186, occasional)
- UNC13A (unc-13 homolog A): neurodevelopmental disorder with hypotonia, epilepsy, and absent speech (OMIM:621455, 2/2)
- VAMP1 (vesicle associated membrane protein 1): myasthenic syndrome, congenital, 25, presynaptic (OMIM:618323, 1/1)

Genes in whose patients this phenotype was looked for and not seen (1):
- SLC5A7 (solute carrier family 5 member 7): neuronopathy, distal hereditary motor, type 7A (OMIM:158580, 0/2)
